# geranyl diphosphate biosynthetic process

Organism: Mus musculus
Source: Gene Ontology annotations
Aspect: biological process
Evidence codes: IEA electronic annotation

The chemical reactions and pathways resulting in the formation of geranyl diphosphate.

Genes annotated directly (2):
- Ggps1 (geranylgeranyl diphosphate synthase 1): involved in, IEA
- Fdps (farnesyl diphosphate synthetase): involved in, IEA

Identifier: GO:0033384
Synonyms: geranyl diphosphate anabolism; geranyl diphosphate biosynthesis; geranyl diphosphate formation; geranyl diphosphate synthesis; geranyldiphosphate biosynthetic process
Parent terms: is a phospholipid biosynthetic process; is a terpenoid biosynthetic process; is a geranyl diphosphate metabolic process
